# BFTC-905

Organism: Homo sapiens
Source: Harmonizome dataset Klijn et al., Nat. Biotechnol., 2015 Cell Line Gene Mutation Profiles
Set type: cell line
Association: gene-cell line associations by mutation of gene in cell line
Measurement: single nucleotide polymorphism by microarray

Genes (198):
ABCA13, ACAD10, ADAT3, ADCY6, ADGRB1, ADGRL2, AHCTF1, AKNA, ALAD, ALDH5A1, ALG10B, ALPG, ANKRA2, APAF1, ARFGEF2, ARHGEF11, ARHGEF37, ARMCX4, ASCC3, ASL, BAHCC1, BLM, BLTP3A, BRCA1, C2orf42,
CA5B, CARD6, CARS1, CBS, CCDC102A, CCDC91, CCNY, CDK13, CEL, CELSR2, CENATAC, CENPF, CGAS, CHML, CHN1, COG4, CRAT, CTH, CUL3, CYRIB, DACT2, EIF4E3, EIF4G3, EPB41L1, ERN1,
ERP27, EVI5, FBXW8, FEZ1, FKBP15, FRS3, FSCN2, GABBR1, GCA, GFOD1, GIPC2, GRAMD1A, HECTD3, HOXD11, IBA57, IL15RA, INF2, INTS1, ITFG1, ITGA5, ITPKC, ITPR1, KANSL1, KATNB1, KIAA0319L,
KIAA1549L, KIF15, KLHDC10, KLHL9, KRT71, KRT72, KRT74, KRT75, KRT84, LGALS3, LGALS3BP, LZTS3, MAP1B, MDFI, MECOM, MOCS2, MPV17, MTMR1, MUC16, MUC2, MUS81, MVP, MXRA8, MYO19, MYO5B,
NAA50, NADK, NDOR1, NDST2, NDUFV1, NEURL4, NGFR, NOTCH2NLA, NRAS, NUDT13, OAS3, OSBPL3, PADI1, PALB2, PCF11, PCLO, PGGHG, PHRF1, PIEZO1, PIK3C2G, PITRM1, PLA2G4F, PLEKHG3, PPP1R1C, PRAG1,
PSMC3IP, PSMG3, PTPRE, QPCTL, R3HDM1, RALGAPA2, RAVER1, RESF1, REST, REV1, RIN1, RNF216, RNF38, RP1L1, RSKR, RUFY2, S1PR1, SACK1A, SDC3, SERPINB4, SETX, SFT2D3, SHANK3, SLC18B1, SLC39A2,
SLC60A2, SLC9A2, SMAP1, SOWAHB, SPAG4, SPEG, SPNS2, SPTAN1, SRCAP, SYT14, SZT2, TAF6L, TASOR, TECPR1, TEDC2, THBS1, TIGD5, TIMELESS, TMEM181, TNS4, TRAK1, TRAPPC9, TRPV3, TRRAP, TSPYL2,
TYW2, UBE2J1, UBP1, USO1, USP34, VAC14, VPS9D1, WDR27, WDR4, WDR62, WHRN, WIPI2, ZNF140, ZNF426, ZNF445, ZNF503, ZNF516, ZNF527, ZNF581, ZNF638, ZNF853, ZNFX1, ZSCAN18
